Organism: Homo sapiens
Source: DisGeNET, curated associations
Class: Disease or Syndrome

Associated genes (8):
- TREX1 (three prime repair exonuclease 1): score 0.90; CTD, GENOMICS_ENGLAND, ORPHANET; 4 papers
- ADAR (adenosine deaminase RNA specific): score 0.80; CTD, GENOMICS_ENGLAND, ORPHANET; 1 papers
- SAMHD1 (SAM and HD domain containing deoxynucleoside triphosphate triphosphohydrolase 1): score 0.80; CTD, GENOMICS_ENGLAND, ORPHANET; 5 papers
- IFIH1 (interferon induced with helicase C domain 1): score 0.70; CTD, GENOMICS_ENGLAND, ORPHANET; 3 papers
- RNASEH2B (ribonuclease H2 subunit B): score 0.68; CTD, GENOMICS_ENGLAND; 1 papers
- RNASEH2A (ribonuclease H2 subunit A): score 0.44; GENOMICS_ENGLAND; 1 papers
- RNASEH2C (ribonuclease H2 subunit C): score 0.36; GENOMICS_ENGLAND; 1 papers
- USP18 (ubiquitin specific peptidase 18): score 0.31; CTD; 0 papers

Disease: AICARDI-GOUTIERES SYNDROME
UMLS: C0393591
